Organism: Mus musculus
Source: MSigDB 2026.2.Mm, GO biological process

Members (114):
Acod1, Actr3, Adamts12, Adamts7, Ankrd1, App, Cactin, Camp, Casp1, Ccl2, Ccl5, Cd47, Cebpb, Cfl1, Chi3l1, Cited1, Cxcl2, Cyba, Dab2ip, Edn1, Egr1, Ep300, Epo, Fgb, Fn1,
Gclc, Gm7324, Gsdmd, Has2, Hdac4, Hes1, Hif1a, Hnmt, Hspa9, Hyal1, Hyal2, Hyal3, Ikbip, Ikbkb, Il17a, Il1b, Il1r1, Il1r2, Il1rap, Il1rl2, Il1rn, Il6, Inhbb, Irak1, Irak2,
Irak3, Irak4, Irf1, Klf2, Kmo, Lcn2, Map2k7, Map3k7, Mapk11, Mapk13, Mapk3, Mmp2, Mthfr, Myd88, Mylk3, Nek7, Nfkb1, Nfkbia, Nkx3-1, Nlrp3, Nlrp6, Nr1d1, Otud4, Pck1, Plcb1,
Prkca, Prkci, Ptgis, Pycard, Rbmx, Rbmxl1, Rc3h1, Rela, Ripk2, Rora, Rps6ka4, Rps6ka5, Saa3, Sele, Serpine1, Sfrp1, Sigirr, Sirpa, Slc30a8, Smpd1, Snca, Sox9, Src, St18, Taf9,
Tank, Tax1bp1, Tle5, Tnfrsf11a, Tnip2, Tollip, Traf6, Upf1, Usp10, Vrk2, Ythdc2, Yy1, Zbp1, Zc3h12a

Set: GOBP_RESPONSE_TO_INTERLEUKIN_1
response to interleukin-1
Exact source: GO:0070555
